Organism: Bos taurus
Source: Gene Ontology annotations
Aspect: molecular function
Evidence codes: IEA electronic annotation

Genes annotated directly (1):
- KCNA5 (potassium voltage-gated channel subfamily A member 5): enables, IEA

GO term: voltage-gated potassium channel activity involved in SA node cell action potential repolarization
Enables the transmembrane transfer of a potassium ion by a voltage-gated channel through the plasma membrane of an SA node cell contributing to the repolarization phase of an action potential. A voltage-gated channel is a channel whose open state is dependent on the voltage across the membrane in which it is embedded.
Identifier: GO:0086090
Synonyms: voltage-gated potassium channel activity involved in SAN cell action potential; voltage-gated potassium channel activity involved in sinoatrial node cell action potential
Parent terms: is a voltage-gated potassium channel activity involved in cardiac muscle cell action potential repolarization
